Ewings Sarcoma
Homo sapiens, Harmonizome dataset DisGeNET Gene-Disease Associations

Link: https://www.disgenet.org/browser/0/1/0/C0553580
Set type: disease
Association: gene-disease associations curated from genetic association studies
Measurement: genetic association by data aggregation from genome-wide association and other genetic association studies

Genes (469):
ABCB1 ABCC3 ABCC6 ABHD6 ACCS ACKR3 ACSS2 ACTB ADAMTS4 ADRB3 AGO2 AKT1 AKT1S1 ALCAM ALDH1A1 ALK APOC3 ARHGAP1 ARHGEF2 ARID1A ARMH1 ARR3 ASXL1 ATF1 ATG4B
ATR AURKB AXL BANF1 BAP1 BCAR1 BCL11B BCL2 BCOR BCR BDNF BECN1 BID BMI1 BORCS5 BRCA1 BRD2 BRD4 BTK CACUL1 CALCA CALCB CASP3 CASP8 CASP9
CASR CAV1 CAVIN1 CBL CCK CCL21 CCN3 CCNB3 CCND1 CCND2 CCNL1 CD248 CD274 CD276 CD34 CD38 CD6 CD79A CD82 CD86 CD99 CDC42 CDH11 CDH2 CDK12
CDK2 CDK4 CDK6 CDKN2A CDKN2B CEBPB CEP41 CHEK1 CHP1 CHPT1 CIC CIROZ CIZ1 CNMD COL11A2 COMMD3-BMI1 CRP CSE1L CSF1R CSF3 CTAG1A CTAG1B CTLA4 CTNNB1 CTNND1
CXADR CXCL12 CXCR4 CYP2C8 DCC DCLK3 DDIT3 DDX3X DHDDS DKK2 DNER DPP4 DSPP DTL DUX4 E2F3 E2F4 EBNA1BP2 EDNRA EDNRB EED EGF EGFR EGR1 EGR2
ELAVL2 EMD EMG1 ENG EPHA2 EPHA3 EPHB2 ERBB2 ERBB4 ERF ERG ERN1 ERVFRD-1 ETS1 ETV1 ETV4 ETV5 EWSR1 EYA3 EZH2 EZR FAP FAS FATE1 FBXW11
FCGRT FEV FGF2 FGF4 FGFR1 FHIT FLI1 FLII FLT3 FLT4 FN1 FNDC5 FOLH1 FOS FOSB FOXC1 FOXM1 FOXO1 FOXP4 FOXQ1 FUS GAB1 GAS6 GATA3 GDE1
GDNF GHRH GJA1 GLG1 GLI1 GRB10 GSTK1 GSTM4 GZMB H2AX HDAC3 HDGF HEATR3 HES1 HEY1 HGF HIF1A HLA-A HLA-B HLA-C HLA-DOA HLA-G HMGA2 HOXD11 HOXD13
HPRT1 HSP90AA1 HSPA4 HSPB1 HSPB2 HSPB3 IFNA1 IFNA13 IFNB1 IFNG IGF1 IGF1R IGF2 IGF2BP3 IGFBP3 IGL IHH IL15 IL2 IL31RA IL6 IL9 ILK INSM1 INSR
INSRR JAK1 JTB JUN JUNB JUND KCNA5 KDM1A KDM1B KDM3A KIDINS220 KIT KLK3 KMT2A KRAS KRT17 KRT20 LANCL1 LDHA LGALS3BP LIF LIN28A LINGO1 LMO3 LOX
LPP LRP1 LRWD1 MAML3 MAP2K7 MAP3K3 MAPK1 MAPK14 MAPK8 MARCHF8 MBD2 MCAM MCF2 MCL1 MDK MDM2 MEIS1 MEN1 MET MGST1 MLH1 MLXIP MME MMP1 MMP11
MMP9 MMRN1 MRPL41 MS4A1 MSH2 MSH6 MTOR MUC5AC MYC MYCN MYLIP NAMPT NCAM1 NECTIN2 NES NF1 NF2 NFATC2 NGF NKAP NKX2-2 NME1 NME1-NME2 NME2 NNAT
NOTCH1 NPM1 NPTX2 NPY NR0B1 NR1I2 NR1I3 NR3C1 NRG1 NTRK1 NTRK3 NUTM1 OLFM1 OSM PAFAH1B1 PAK1 PAK3 PAPPA PARP1 PAX3 PAX7 PBK PCNA PDCD1 PDGFRB
PGP PHF11 PHF19 PHGDH PIK3CA PIK3CB PIK3CD PIK3CG PIK3R3 PLA2G15 PLK1 PMAIP1 PMS2 POU5F1 PPP1R1A PPRC1 PRF1 PRIMA1 PRKAR1A PRKCA PRKCB PRMT8 PROM1 PRRT2 PSAT1
PSMD7 PSPH PTCH1 PTEN PTGS2 PTK2 PTPN11 PTPN13 PTPRC PTPRD RABEPK RAC1 RAG2 RAMP1 RASSF1 RASSF2 RB1 REEP5 RELN REST RET RHD RHOV RITA1 RNF2
ROCK1 ROCK2 ROR1 RPSA RUNX2 RUNX3 S100A1 S100A12 S100B SATB2 SCG2 SERPINC1 SET SETD2 SF3B1 SFRP5 SH2D1B SH2D4B SLC1A5 SLC2A1 SLCO6A1 SLFN11 SMARCA5 SMARCB1 SMN1
SMN2 SMUG1 SNRPN SNURF SOX17 SOX2 SP1 SPG7 SPN SPRY1 SRC SST SSX1 STAG1 STAG2 STAT3 STEAP1 STMN1 STRAP SUZ12 SYK SYP TAF15 TARBP2 TARDBP
TBC1D9 TBX5 TCF4 TERT TET2 TGFB1 TGFBR2 THY1 TIE1 TLE1 TMPRSS2 TNC TNF TNFRSF10A TNFRSF10B TNFSF10 TNNT1 TP53 TP53I3 TP63 TRIB1 TRIM13 TRIP6 TSPAN7 TWIST1
USP19 USP6 VEGFA VIM WNT5A WT1 XAGE1A XAGE1B XBP1 XIAP XYLT2 YAP1 YWHAE ZAP70 ZBTB16 ZBTB4 ZNF331 ZNF93 ZYX
